Cpap
Caenorhabditis elegans, WormBase anatomy annotations

embryonic cell

Identifier: WBbt:0006628
Parent terms: is a embryonic cell

Genes expressed here (5):
- hlh-2 (Helix-loop-helix protein hlh-2): WBPaper00002826
- hnd-1 (Hand transcription factor 1): WBPaper00040986 | uncertain, WBPaper00006002
- vab-7 (Homeobox protein vab-7): WBPaper00002462
- pal-1 (Homeobox protein pal-1): WBPaper00040986; WBPaper00004499
- hcp-3 (Histone H3-like centromeric protein hcp-3): uncertain, WBPaper00005281

Genes expressed here: WBPaper00040986 (24):
aptf-4, attf-2, B0310.2, cwn-1, die-1, eef-1A.1, egl-27, F16B12.6, his-72, hmg-11, lin-13, lsy-27, mep-1, mir-57, mml-1, myrf-2, saeg-2, sdc-2, sdz-28, sea-1, skr-8, tbx-11, tbx-8, ZK185.1
